positive regulation of tolerance induction to self antigen
Mus musculus, Gene Ontology annotations

Any process that activates or increases the frequency, rate, or extent of tolerance induction to self antigen.

Identifier: GO:0002651
Synonyms: up regulation of tolerance induction to self antigen; up-regulation of tolerance induction to self antigen; upregulation of tolerance induction to self antigen
Parent terms: is a positive regulation of tolerance induction; is a regulation of tolerance induction to self antigen
Regulates: positively regulates tolerance induction to self antigen
Aspect: biological process
Evidence codes: IMP mutant phenotype

Genes annotated directly (1):
- Tgfbr2 (transforming growth factor, beta receptor II): acts upstream of or within, IMP PMID:16973387
